# negative regulation of phosphatidylinositol 3-kinase/protein kinase B signal transduction

Organism: Danio rerio
Source: Gene Ontology annotations
Aspect: biological process
Evidence codes: IBA biological aspect of ancestor; IEA electronic annotation; IMP mutant phenotype; ISS sequence or structural similarity

Any process that stops, prevents, or reduces the frequency, rate or extent of phosphatidylinositol 3-kinase/protein kinase B signal transduction.

Genes annotated directly (5):
- inpp5ka (inositol polyphosphate-5-phosphatase Ka): involved in, IBA
- inpp5kb (inositol polyphosphate-5-phosphatase Kb): involved in, IBA
- phlda3 (pleckstrin homology-like domain, family A, member 3): involved in, ISS
- tp53bp2b (tumor protein p53 binding protein, 2b): acts upstream of or within, IMP PMID:24362258
- wdr91 (WD repeat domain 91): involved in, IEA

Identifier: GO:0051898
Synonyms: negative regulation of phosphatidylinositol 3-kinase signaling/protein kinase B signal transduction; negative regulation of PI3K-PKB/Akt pathway; negative regulation of PI3K/Akt signal transduction; negative regulation of PI3K/PKB signal transduction
Parent terms: is a regulation of phosphatidylinositol 3-kinase/protein kinase B signal transduction; is a negative regulation of intracellular signal transduction
Regulates: negatively regulates phosphatidylinositol 3-kinase/protein kinase B signal transduction
